Organism: Danio rerio
Source: Gene Ontology annotations
Aspect: biological process
Evidence codes: IBA biological aspect of ancestor

Genes annotated directly (1):
- stau2 (staufen double-stranded RNA binding protein 2): involved in, IBA

GO term: anterograde dendritic transport of messenger ribonucleoprotein complex
The directed movement of a messenger ribonucleoprotein complex along microtubules in nerve cell dendrites towards the postsynapse.
Identifier: GO:0098964
Synonyms: anterograde dendritic transport of mRNA RNP complex
Parent terms: is a anterograde dendritic transport
